NCF1C (Homo sapiens): relations recorded in curated interaction databases

NCF1C interacts with CUL7 (BioGRID) [PMID 31343991]; NCF1 (BioGRID) [PMID 33961781].